Organism: Homo sapiens
Source: ChIP-Atlas target genes
Method: ChIP-seq peaks within 1 kb of the transcription start site, averaged over public experiments; at most 1,000 genes are listed

Genes ranked by mean peak score (1000):
PSMD6, MTRNR2L2, MTRNR2L8, FAM227B, DTWD1, STX16, TEX14, RAD51C, H4C15, H4C14, TRIM37, KMT2C, NCOA3, POLR2J3, WDR74, TIPARP, NRAS, PFDN4, TPD52L1, USP32, ZNF217, ARFGEF2, APPBP2, TRIP4, PCYT1A,
SPPL2A, BCAS4, EIF2D, SMG8, POLR3E, ACACB, IL20, FKBP4, COX16, BCAS2, GREB1, C1QTNF6, ABCA3, SLC25A36, HEATR6, ZNF185, PPM1D, BATF, RNF223, NBN, KDM3B, SRI, CRKL, BRIP1, DPY19L4,
DHX40, AFF1, JUND, TTC39A, COMMD2, CMTR2, OPA1, LRIF1, SSBP2, DCAF10, ALG10B, ALKBH3, TRIB1, VPS26C, BLVRB, CCDC59, H4C11, RGPD2, RGPD1, RBBP8NL, H4C3, LRRC58, ZMYND8, TACO1, CASP7,
DNPEP, LATS1, CYRIB, SSBP1, CCDC71L, DMRT2, LSMEM1, ADARB1, TBX2, ADAMTSL5, FAM3C, CCDC88C, SEC22B, FLOT1, RBBP5, DECR1, DSTYK, GTF3C3, TFF1, KIF21A, LUC7L2, SIRT4, N4BP3, FBP1, HSH2D,
TMEM41A, EEF1A1, SLC25A24, SMARCD2, TPRKB, H4C12, EBAG9, PSMD4, RPS7, AKAP1, B4GALT7, XKR9, LACTB2, USP8, FOXK1, ZNF783, FRA10AC1, TMEM229B, AGK, DCLRE1B, AP4B1, PLEKHH1, GTF2H2C, KMT2A, HES1,
LAMC1, USP31, SIKE1, GRAMD1A, FAM133B, DDIT4, ZNG1E, HMGB1, RCOR3, RPS6KL1, FZD1, INTS12, GSTCD, ZC3H10, SELENOH, NPAS4, AP4E1, PDCL3, GTF2H2, MRPL3, WDR36, NME1-NME2, NME1, CST6, EXOSC6,
H4C8, TRIM3, DDX18, HTR5A, LRRC37A3, H2AC21, MCF2L, ZNF346, SEPTIN9, SPTBN4, WDR11, NUF2, SIK1B, SIK1, CCZ1B, AARS2, SKA1, NFKBIA, GRHL2, CTNNB1, NAT10, MTERF1, GTF2H2C_2, ZNG1C, ZNF335,
VPS29, RAD9B, RNF130, CABLES2, RNF216, IER3, ACIN1, KRR1, PDCD6IP, SEC13, ATAD2, TCIRG1, BRI3BP, UBE4A, MAN2C1, VWA2, ZNG1B, CORO1C, UTP3, KLHL12, CLTC, CHPT1, RANBP2, PRKAB2, CHD1L,
TBC1D19, FGFBP2, CDYL, USPL1, KANSL3, TATDN1, NDUFB9, UPF1, CYP4F11, EFCAB10, RABGAP1, SRRM3, SNRPB2, ZNF280D, PKD2L2, TARP, NBPF1, ZNG1F, MRPS18C, HELQ, FOXA1, PPFIA4, AP2A2, KEAP1, MANEAL,
NR4A1, ACP6, LEMD3, ZNF485, USP30, H2BC21, H2AC20, ANKRD2, IMPACT, GTF2IRD2B, FMC1-LUC7L2, MTRNR2L9, H4C5, PEX3, ADAT2, PCCB, CALM1, MAPK6, UNKL, CCNL1, TPD52L2, IVNS1ABP, MICOS10-NBL1, MICOS10, DRG2,
UNK, OBSL1, INHA, PIK3R3, ACSF3, RGL3, BCAS1, SCRIB, NDUFS3, KBTBD4, NOTCH2NLC, LSG1, PMVK, INTS5, FMN1, ISG20, ANXA9, SLC33A1, OAZ3, CFAP418, DTD1, WWP1, WASHC5, NSMCE2, H2BC18,
UCHL5, RO60, KLHL20, ZNF212, CCNP, SLC27A2, POLR3B, PDZK1, STX18, PRPF18, TMEM168, HLTF, MED23, TUBD1, RPS6KB1, POLDIP3, ARPP19, BMS1, RFC1, INTS15, NPEPPS, MRPL21, IGHMBP2, ACAP2, CLASP2,
HIPK1, TUFT1, ATL3, MRPL44, BOD1L1, MEF2A, ZCWPW1, RRP15, MEPCE, GTF2H4, DSN1, TTC6, MTERF2, SCARB1, JRK, SLC25A42, SF3A3, OSCAR, NDUFA3, SLC24A1, INTS14, CYP51A1, RHOBTB1, TOP3B, COX18,
FAM228B, EIF3E, ATR, BCL3, PTP4A2, NOL11, RPS6KA2, PPIH, LRATD2, IFT56, RNF32, NCAM2, RAC1, ADPGK, MTF2, FBXO34, AP3S2, ZSCAN25, NCBP2AS2, NCBP2, SECISBP2, RBM28, RINT1, RBM48, PEX1,
BCAS3, CIB3, MINDY1, MAP2K7, RGS10, SF3B6, PLEKHM3, ALG10, PUM2, WASHC2C, TMED8, TRIM33, VIRMA, THEM4, DCP1A, ZNF23, TFAP2C, RUVBL1, PRUNE1, ZCCHC14, PAXBP1, DYNLT2, ERMARD, ZNF341, TBCA,
H4C2, MRPS31, SKIL, SACK1A, SULT1A4, SULT1A3, NUP54, PKIB, NUP107, TMEM101, SNAI1, RPL37, S100A16, NR0B2, DMAP1, TMEM183A, RBM45, NSUN5, SNRPE, DNAJC11, DDX59, TRMO, NAPEPLD, AFF4, FMC1,
EIF3F, EIF1AD, BANF1, SLC44A1, GABPB1, AHCY, MRPS23, SNX10, UBFD1, EARS2, TTI2, NCOA1, RPL5, MKRN2, HAGH, FAHD1, ZFYVE28, PARD6B, PMPCB, LDAH, DYM, LARP1, H2BC4, H2AC6, DNAJC25-GNG10,
DNAJC25, KDM3A, TMEM242, RNFT1, MRPL39, PSMB7, SLC7A5, TXNIP, PLEKHF2, RPS3A, DYNC2I1, LMCD1, DRAP1, C11orf68, CRBN, CFAP99, POLR2J, MS4A15, ATXN7, SYCE2, VPS28, ARNT, VTA1, NMBR, H1-2,
MLLT1, CCNC, SLC45A4, RBL2, FMNL3, CDC16, LRRC59, FXN, ATP5MC2, RPS14, TSFM, NIPSNAP2, NUP214, SLC35B1, TDRD7, COPS4, SLC39A13, IMPDH2, PDE8A, TTC14, RASEF, ELK4, CCNT1, TMA16, ANKRD46,
RABGEF1, FBXW9, CSTPP1, CCAR2, SAR1B, LAMP1, RAB40C, ZNF385B, BBS1, ALDH3B2, WDR70, MRPL40, HIRA, UTP11, CHD8, IPO4, GAS6, SLX9, CXXC5, NOL7, AVPI1, ZNF398, SMN2, SMN1, TCERG1,
PCBP2, RMND5A, OXA1L, ZCCHC4, AURKAIP1, MYL12A, DHRS13, BPTF, TRIM59, OSBPL8, ZNF165, PPP1R12B, CDC73, CWC25, H4C4, MRPL16, ARL8B, RPS20, MTIF2, ARSG, WDR53, TRIAP1, FBXO45, EIF1, EEFSEC,
HUS1, ZCCHC7, POMZP3, BSDC1, LONRF2, CPSF1, ZNF3, RBSN, ADIRF, SLC3A2, RGPD5, PRSS23, NAB2, ZNF799, SENP1, PFKM, DDX41, UQCC4, SMG7, IFTAP, ATXN7L1, ZNF746, SCNM1, LYSMD1, RAD54L2,
HBP1, ESYT2, CDK5RAP1, LRP12, GNPNAT1, GORASP2, TBC1D15, AMZ1, PTCD1, ORC5, GALK2, DHPS, CPSF4, NFE2L2, KRABD2, CSDE1, SNAP47, JMJD4, CAP2, TOR1AIP1, DOK7, NOP16, HIGD2A, SRRT, TAF1C,
PGLYRP2, PPP4R3A, CEP15, BNIP1, RMDN1, KDM1A, GRPEL2, MNAT1, EDC4, OTUD7B, CDH18, ZNF609, ZBTB37, SPOP, ARRDC3, TMED1, RFX1, TMEM222, CPPED1, HEXIM1, P2RX7, PPIP5K2, GIN1, PPP6C, PARL,
LSM5, VMA12, POLDIP2, NDUFS7, MTBP, MRPL13, SRFBP1, AIP, MRPL53, TDRKH, EPS8, SYT12, DLC1, GTPBP10, AP1G1, NOXA1, SNAPC5, MITD1, ADRM1, YIPF2, TIMM29, SLC29A3, IKBKG, KMT2E, POLG,
NDUFC2-KCTD14, NDUFC2, NOM1, COMT, CSRP1, RNF139, ZMPSTE24, SLC35F5, PREX1, LYRM1, RNF19A, FLYWCH1, TAMM41, DNAJC10, RNF24, AAR2, TRMT61B, PCM1, TUT1, STXBP3, THUMPD1, FANCD2, FUT4, SLC29A1, DNAJB12,
LYSET, MTRNR2L10, MOAP1, ARL14EP, RPL31, SLC10A3, PRKAG2, RGPD6, TNS1, TTC4, RHEB, KXD1, IBA57, INO80C, CYREN, RNF166, CTU2, ANGEL1, RARS1, NKIRAS1, HNRNPH1, AQR, KCTD11, CRB1, CATSPER3,
NAF1, CEP350, YWHAZ, SLC38A2, STK38L, ZC3HC1, TYW2, HK1, PSMD9, HPD, MDM4, INTS4, POLR2H, ZNF44, BIRC3, PNPLA8, CYP1B1, SGF29, RPL27, RBM4B, TMEM170A, C10orf88, AKAP8, TMEM65, MAT2A,
ZNF518A, ROBO3, ID1, TFRC, ACTB, SSNA1, HERC5, CERS6, BCAP29, ANAPC2, PPP3CB, GPRIN2, SNRPB, SLC25A32, DCAF13, UQCC6, SLC37A4, TMBIM4, DHX8, ZNF721, PIGG, KCTD5, XTBD1, MRPL48, INKA2,
DDX20, PSMC1, MAP2K1, FUS, LAMTOR5, GBA1, USP36, ZNF572, SIRT5, IFRD1, DDX46, NAIP, GFM1, TLE3, GPAM, NOTCH2, MYZAP, GCOM1, VPS72, RPS15, NRBF2, TSEN15, HSPE1-MOB4, HSPE1, HSPD1,
DNAJC2, USP15, RPS6KB2, KRT73, ATP5MC3, UBE2V2, HEXA, MYL12B, EXD2, NDUFA12, ATOSA, SLC25A40, NOC4L, DDX51, DBF4, MRPS21, MOB4, ATXN2L, H2AC19, H2AC18, RPA2, POLE4, OGA, KNTC1, GATAD1,
VMP1, PTRH2, GPR160, SRSF2, SGSM1, COPS2, ACBD6, SLC44A2, PIK3C2B, NOLC1, ODC1, TSPAN10, NPLOC4, GTF2H3, EIF2B1, SMG5, C8orf76, SDHAF3, NINJ2, EPN1, UBE2Q1, H3C13, WDR24, TPM4, ATXN1L,
DDX1, TATDN2, MAZ, POGZ, SLC30A6, NSFL1C, MYOT, SERPINA1, H2BC5, TOB1, SCAF11, ZNG1A, PHF10, ZNF823, TATDN3, SNRPD1, NSL1, KDSR, AMDHD2, LAD1, RPF1, TRA2B, PUS7, THAP12, GVQW3,
ESR1, TPR, ODR4, GCLM, ARL6IP1, C8orf33, SMIM12, TRPM7, CLPB, VPS37D, SEC62, LYSMD2, KRT18, SLC25A19, NSA2, GFM2, MSL2, SNRPC, DIABLO, TIMM9, KIAA0586, RMND1, DCPH1, DIDO1, PCBD2,
LOC112694756, RFESD, MRPL1, KCNJ15, EEF1AKMT1, DHDDS, ANAPC5, POLR1F, H2AX, MRPS33, CCL15, PPIG, BANP, ADPRS, WASHC2A, METTL25B, NUDCD1, ISG20L2, HSPB8, U2SURP, ENOSF1, ADNP, C1orf162, AEBP2, ZFP62,
SLC9A8, MRPS14, ANKRD36C, ZBTB45, MRPL24, HIF1AN, ARHGEF1, SRSF7, TIGD6, HMGXB3, EIF5A2, MYO5C, ZBTB4, POLR2A, UIMC1, USH1G, OTOP2, IMMP2L, ZNF76, SCFD1, H3C15, H3C14, ZNF292, KCTD3, CDS1,
MICU2, DVL2, VASN, ZER1, DPP8, ZC3H6, RTF2, NOC3L, H3-3B, ATP5F1A, RAB18, STAT3, CSTF3, EIF2B3, RPS3, C1orf74, RNF144A, GGACT, STMP1, ATMIN, YPEL3, HNRNPD, UBOX5, FASTKD5, ACYP2,
IGSF9, MFSD11, C18orf21, S100A13, PDE12, DHX9, CHTOP, TDG, TMOD3, NECAB3, RANBP9, E2F6, SLC16A6, EIF4A1, PEX39, KAT6A, UBC, SOD2, LIN54, USP37, NUCKS1, CNOT9, TBC1D13, SMU1, NHP2,
SLC35A4, APBB3, ZBTB40, SUMF1, RHOG, DUS1L, MTMR9, ZNF391, ZNF282, SQSTM1, URB1, TRAPPC9, MCCC1, ASNS, TPK1, RRP1B, PRPF3, HSF2BP, DDX5, UBXN4, RPLP0, RBM14-RBM4, RBM14, RAB5IF, SETD5,
C12orf57, TMEM185B, SLC25A51, TTC21B, SH2B1, PTP4A1, MBNL2, SFT2D3, RBM42, EIF2AK2, XBP1, MRPS28, ZNF696, NOTCH2NLB, POLG2, WDR43, MIA3, ITGB3BP, EFCAB7, ZNF280C, NR2F2, IFT38, CHMP7, YJU2, REPIN1

Factor: CBX3 (chromobox 3)
